Organism: Homo sapiens
Source: Gene Ontology annotations
Aspect: biological process
Evidence codes: IEA electronic annotation; TAS traceable author statement

Genes annotated directly (4):
- FMO1 (flavin containing dimethylaniline monoxygenase 1): involved in, TAS
- MPST (mercaptopyruvate sulfurtransferase): involved in, TAS; IEA
- TST (thiosulfate sulfurtransferase): involved in, TAS; IEA
- TXN2 (thioredoxin 2): involved in, TAS

Further genes annotated to more specific terms (7):
CDO1, CSAD, CBS, MAT1A, BLMH, MTRR, AGXT

GO term: sulfur amino acid catabolic process
The chemical reactions and pathways resulting in the breakdown of amino acids containing sulfur.
Identifier: GO:0000098
Synonyms: sulfur amino acid breakdown; sulfur amino acid catabolism; sulfur amino acid degradation; sulphur amino acid catabolic process; sulphur amino acid catabolism
Parent terms: is a sulfur amino acid metabolic process; is a sulfur compound catabolic process; is a carboxylic acid catabolic process
Child terms with annotated genes: L-methionine catabolic process (1); L-cysteine catabolic process (4); L-homocysteine catabolic process (3)
